GOBP_PROTON_TRANSPORTING_TWO_SECTOR_ATPASE_COMPLEX_ASSEMBLY
Homo sapiens, MSigDB 2026.2.Hs, GO biological process

proton-transporting two-sector ATPase complex assembly

Exact source: GO:0070071

Members (18):
ATP23, ATPAF2, TM9SF4, TMEM70, FMC1, ATPAF1, ATP6V1B1, TMEM242, DMXL2, OXA1L, ATP5F1D, VMA21, VMA12, ALDOB, TMEM9, DMXL1, VMA22, PIP4P1
